Organism: Homo sapiens
Source: ChEA3 tissue library, ovary
Content: genes co-expressed with the factor in samples of this tissue

Co-expressed genes (300):
KPNB1, RP11-598P20.3, PTPN11, ZDHHC5, AGPS, SRSF1, NUDT21, GNG12, PPP2CA, CCNT1, PSMD1, AGFG1, VDAC1, EIF5, MCTS2, GSPT1, RAB3GAP1, SSRP1, AFG3L2, DENR, XRCC6, IPO7, CTNNA1, SLC71A2, TLCD4-RWDD3,
NEMP1, API5, MCMBP, AP2B1, SERBP1, CDC27, FAR1, CTD-2561J22.3, ADNP2, CDCA2, NAE1, QKI, VPS35, RP11-1365D11.1, ACSL3, SHCBP1, EEF1A1, DYNC1LI2, OR2C3, FBXO28, CAB39, EIF4G2, ETF1, SEPTIN2, CKAP5,
CCDC43, NIPA2, PRPS1P2, RACGAP1, DHX15, HSPA8, ATXN1L, USP7, HDLBP, ANO6, SRP72, JPT2, PRKAR1A, VCP, PALS1, PICALM, RP11-187C18.3, NRDC, MLEC, NPM1, XRN2, XRCC5, SNRNP48, AL022067.1, DDX21,
DSTNP1, CLTC, LDHA, CAPRIN1, SRPK1, MED1, YWHAB, MELK, RAN, CCDC68, IPO11, TCP1, RP11-17P16.2, HSPA9, NAA50, BTBD1, BZW1, CSNK2A1, B3GLCT, RAD23B, FECH, XPOT, VCL, SAE1, LARP4,
SPIN1, FCF1P2, CTCF, GDI2, IARS1, PI4K2B, RP3-468K18.6, GRSF1, NAP1L1, METTL4, FAM168B, SET, RP4-657E11.10, SLC25A3, FUBP3, ACTR2, BNIP2, SMS, CANX, DNM1L, CBFB, FKTN, MRPS27, MFF, LRRC59,
FGF2, HSPD1, RP11-927P21.12, TPM3, TASOR2, ACTG1, UTP18, ZC3H7A, YES1, SMURF2P1, MAPK6, AC073415.2, UBQLN1, POLR2B, ICMT, CDV3, SCYL2, RNMT, G3BP1, ANKRD40, CCT2, DDX3X, OSBPL8, INO80, CDC6,
MTA2, DESI2, RRP1B, RBM3, ARL8B, EXOC5, PAFAH1B1, ZNF367, BLTP3B, TMEM123, EIF4B, ABCD3, DLAT, PRPS1, TARS1, UBE2Z, BUB1B, PPP4R1, TUBA1B, GOLM1, HNRNPDL, RNF145, AC006449.1, AC006449.2, RALB,
RPAP3, SLK, TSN, TUBB, EXT2, AATF, MTX3, PCNPP1, KNSTRN, PSMD5, UTP20, OPA1, FAM3C2P, ATP11B, HNRNPR, VAMP3, NDC1, AIDA, RP5-874C20.7, TEX261, FBXW11, AP3M1, UBFD1, SNX12, TEAD1,
RP11-849F2.7, PRC1, RP11-173A8.2, PATL1, CCNA2, ATP13A3, CMTR2, CCT5, UBA6, DHX9, FEZ2, SLC71A1, ARHGAP11A, RP11-420K14.3, TMOD3, FUCA2, YBX1, ZNF263, HNRNPA1, DIMT1, NLN, ASPH, YWHAQ, CAST, EIF3J,
RAB10, CTC-493P15.2, NUP54, CMPK1, RBFOX2, NUP205, RP11-777F6.3, MIB1, CTD-2010I16.1, PSME3, SMARCD1, PGBD1, MRFAP1, SEPTIN10, CLMP, POGLUT3, CYB5B, BLMH, RP4-631H13.6, GNAQ, PAK2, RHOT1, MTRF1L, MCM10, EXOC6B,
RP11-110I1.5, SPAG5, IMMT, ELOCP19, YWHAG, USP10, DPY19L1, TTBK2, UTP15, USP47, IARS2, PPP1CC, STT3B, NRAS, TCEA1, AAGAB, CSTF3, MRPL19, ZFYVE9, CCNB1, SMG8, DUXAP8, TMX3, SCRN1, AP1G1,
UBE2FP3, BFAR, SLC16A1, FAM20B, DCUN1D5, PIP5K1A, CCT8, SGPP1, EGFR, FSTL1, CCT4, RPL6, PBK, RRAS2, SNAPC1, CS, CTD-2313N18.7, YARS2, RP11-111F5.2, MBTPS1, FAM199X, OLA1, INTS14, USP1, AC114776.1

Transcription factor: ZFP91 (ZFP91 zinc finger protein, atypical E3 ubiquitin ligase)
